# Lovastatin

Organism: Homo sapiens
Source: Harmonizome dataset HMDB Metabolites of Enzymes
Set type: metabolite
Association: protein-metabolite associations by manual literature curation
Measurement: association by literature curation

A fatty acid ester that is mevastatin carrying an additional methyl group on the carbobicyclic skeleton. It is used in as a antilipemic drug and has been found in fungal species such as Aspergillus terreus and Pleurotus ostreatus (oyster mushroom). (Chemical Entities of Biological Interest Ontology, CHEBI_40303)

Genes (14):
- CYP3A4 (cytochrome P450 family 3 subfamily A member 4)
- HMGCR (3-hydroxy-3-methylglutaryl-CoA reductase)
- CYP3A5 (cytochrome P450 family 3 subfamily A member 5)
- ABCB1 (ATP binding cassette subfamily B member 1)
- CYP2C19 (cytochrome P450 family 2 subfamily C member 19)
- CYP3A7 (cytochrome P450 family 3 subfamily A member 7)
- HDAC2 (histone deacetylase 2)
- CYP2C8 (cytochrome P450 family 2 subfamily C member 8)
- SLCO1B1 (solute carrier organic anion transporter family member 1B1)
- SLCO1A2 (solute carrier organic anion transporter family member 1A2)
- PON3 (paraoxonase 3)
- ITGAL (integrin subunit alpha L)
- CYP2D6 (cytochrome P450 family 2 subfamily D member 6 (gene/pseudogene))
- CYP2C9 (cytochrome P450 family 2 subfamily C member 9)

Link: http://www.hmdb.ca/metabolites/HMDB14372
